# Chronic Cerebral Hypoperfusion

Organism: Mus musculus
Source: Rat Genome Database disease ontology annotations
Evidence codes: IEP expression pattern; ISO sequence orthology

A major factor contributing to cognitive decline in age-related neurological disorders. Such a decrease in cerebral blood flow has been associated with Alzheimer disease and vascular dementia.

Genes annotated directly (18):
- Aco1 (aconitase 1): ISO PMID:22639386
- Apoe (apolipoprotein E): ISO PMID:28620701
- App (amyloid beta precursor protein): ISO PMID:11743996
- Bace1 (beta-site APP cleaving enzyme 1): ISO PMID:28683457
- Bnip3l (BCL2/adenovirus E1B interacting protein 3-like): ISO PMID:24072673
- Dag1 (dystroglycan 1): ISO PMID:21192954
- Fth1 (ferritin heavy polypeptide 1): ISO PMID:22639386
- Gstp1 (glutathione S-transferase, pi 1): treatment, ISO PMID:16645134
- Hcn1 (hyperpolarization activated cyclic nucleotide gated potassium channel 1): ISO PMID:24838625
- Hcn2 (hyperpolarization-activated, cyclic nucleotide-gated K+ 2): ISO PMID:24838625
- Hif1a (hypoxia inducible factor 1, alpha subunit): ISO PMID:24072673
- Map3k5 (mitogen-activated protein kinase kinase kinase 5): IEP PMID:24371084
- Mapk14 (mitogen-activated protein kinase 14): IEP PMID:24371084
- Mcm2 (minichromosome maintenance complex component 2): ISO PMID:17931356
- Nos3 (nitric oxide synthase 3, endothelial cell): ISO PMID:15703700
- Nox1 (NADPH oxidase 1): ameliorates, ISO PMID:24294978
- Src (src proto-oncogene, non-receptor tyrosine kinase): treatment, ISO PMID:32184165
- Tfrc (transferrin receptor): ISO PMID:22639386

Identifier: DOID:9007970
Synonyms: CCH
Parent terms: is a brain ischemia
